Organism: Homo sapiens
Source: miEAA, GO Annotations indirect mature

microRNAs (2):
- hsa-miR-335-5p
- hsa-miR-148b-3p

microRNA set: regulation of progesterone secretion (GO:2000870)
